# macrophage activation (GO:0042116)

Organism: Mus musculus
Source: miEAA, GO Annotations indirect mature

microRNAs (61):
- mmu-miR-409-3p
- mmu-miR-669c-3p
- mmu-miR-34a-5p
- mmu-miR-290a-5p
- mmu-miR-223-3p
- mmu-miR-467f
- mmu-miR-684
- mmu-miR-3085-3p
- mmu-miR-292a-5p
- mmu-let-7e-5p
- mmu-miR-362-3p
- mmu-miR-129-5p
- mmu-miR-3967
- mmu-miR-466o-3p
- mmu-let-7a-5p
- mmu-miR-1897-3p
- mmu-miR-128-3p
- mmu-miR-3064-5p
- mmu-miR-692
- mmu-miR-466m-3p
- mmu-miR-3087-3p
- mmu-miR-425-5p
- mmu-miR-340-5p
- mmu-miR-28b
- mmu-miR-1897-5p
- mmu-miR-190a-5p
- mmu-miR-3470a
- mmu-miR-488-5p
- mmu-miR-717
- mmu-miR-125a-5p
- mmu-miR-335-3p
- mmu-miR-1b-5p
- mmu-miR-3097-3p
- mmu-miR-712-5p
- mmu-miR-5101
- mmu-miR-329-3p
- mmu-miR-26a-5p
- mmu-miR-122-5p
- mmu-miR-466p-3p
- mmu-miR-466b-3p
- mmu-miR-203-3p
- mmu-miR-182-5p
- mmu-miR-129-1-3p
- mmu-miR-3110-3p
- mmu-miR-27a-3p
- mmu-miR-466f-3p
- mmu-miR-509-5p
- mmu-miR-34b-5p
- mmu-miR-466c-3p
- mmu-miR-129-2-3p
- mmu-miR-3470b
- mmu-miR-181a-5p
- mmu-miR-542-3p
- mmu-miR-1954
- mmu-miR-687
- mmu-miR-466q
- mmu-miR-17-5p
- mmu-miR-1896
- mmu-miR-3097-5p
- mmu-miR-5133
- mmu-miR-28c
